GO term: protein de-ADP-ribosylation
Species: Canis lupus familiaris
Database: Gene Ontology annotations
Description: The process of removing one or more ADP-ribose residues from a protein.
Identifier: GO:0051725
Synonyms: poly(ADP-ribose) removal from protein; protein amino acid de-ADP-ribosylation; protein poly(ADP-ribose) catabolic process; protein poly(ADP-ribose) catabolism; protein poly(ADP-ribose) degradation; protein poly(ADP-ribose) hydrolysis
Parent terms: is a protein modification process
Child terms with annotated genes: peptidyl-serine ADP-deribosylation (1); peptidyl-glutamate ADP-deribosylation (3)
Aspect: biological process
Evidence codes: IBA biological aspect of ancestor; IEA electronic annotation

Genes annotated directly (4):
- OARD1 (O-acyl-ADP-ribose deacylase 1): involved in, IEA
- MACROD2 (mono-ADP ribosylhydrolase 2): involved in, IEA
- ADPRH (ADP-ribosylarginine hydrolase): involved in, IEA; IBA
- ADPRHL1 (ADP-ribosylhydrolase like 1): involved in, IEA

Further genes annotated to more specific terms (2):
MACROD1, ADPRS
